Organism: Rattus norvegicus
Source: Gene Ontology annotations
Aspect: biological process
Evidence codes: IBA biological aspect of ancestor; IEA electronic annotation; IMP mutant phenotype; ISO sequence orthology; ISS sequence or structural similarity

Genes annotated directly (8):
- Aamp (angio-associated, migratory cell protein): involved in, IBA; IEA; ISO
- Arpc5 (actin related protein 2/3 complex, subunit 5): involved in, IMP PMID:21281821
- Ccn3 (cellular communication network factor 3): involved in, ISS; ISO
- Ddr1 (discoidin domain receptor tyrosine kinase 1): involved in, ISS; ISO
- Itgb3 (integrin subunit beta 3): involved in, IEA; ISO
- Plat (plasminogen activator, tissue type): acts upstream of or within, ISO | involved in, IBA
- Plau (plasminogen activator, urokinase): acts upstream of or within, ISO
- Zfp950l8 (zinc finger protein 950 like 8): acts upstream of or within, ISO

Further genes annotated to more specific terms (8):
- Prnp (prion protein)
- Ddit3 (DNA-damage inducible transcript 3)
- Parva (parvin, alpha)
- Enpp1 (ectonucleotide pyrophosphatase/phosphodiesterase 1)
- Pdgfrb (platelet derived growth factor receptor beta)
- Mir504 (microRNA 504)
- Kcnn4 (potassium calcium-activated channel subfamily N member 4)
- Grb10 (growth factor receptor bound protein 10)

GO term: smooth muscle cell migration
The orderly movement of a smooth muscle cell from one site to another, often during the development of a multicellular organism.
Identifier: GO:0014909
Parent terms: is a muscle cell migration
Child terms with annotated genes: smooth muscle cell chemotaxis (2); vascular associated smooth muscle cell migration (6)
